Crocidura rapax kurodai: curated Gene Ontology annotations
Source: UniProt-GOA
Evidence codes: ISS sequence or structural similarity

mitochondrial inner membrane (cellular component, GO:0005743)
- MT-CYB (Cytochrome b): located in, ISS
